Organism: Candida parapsilosis CDC317
Source: Gene Ontology annotations
Aspect: biological process
Evidence codes: IEA electronic annotation; ISM sequence model

Genes annotated directly (91):
- tF(GAA)2: acts upstream of or within, ISM PMID:9023104
- tY(GUA)2: acts upstream of or within, ISM PMID:9023104
- tE(UUC)4: acts upstream of or within, ISM PMID:9023104
- tW(CCA)2: acts upstream of or within, ISM PMID:9023104
- tG(GCC)2: acts upstream of or within, ISM PMID:9023104
- tD(GUC)4: acts upstream of or within, ISM PMID:9023104
- tN(GUU)1: acts upstream of or within, ISM PMID:9023104
- tE(UUC)1: acts upstream of or within, ISM PMID:9023104
- tS(AGA)1: acts upstream of or within, ISM PMID:9023104
- tP(UGG)2: acts upstream of or within, ISM PMID:9023104
- tL(UAA)2: acts upstream of or within, ISM PMID:9023104
- tR(ACG)1: acts upstream of or within, ISM PMID:9023104
- tD(GUC)1: acts upstream of or within, ISM PMID:9023104
- tN(GUU)2: acts upstream of or within, ISM PMID:9023104
- tM(CAU)1: acts upstream of or within, ISM PMID:9023104
- tL(CAA)1: acts upstream of or within, ISM PMID:9023104
- tS(CGA)1: acts upstream of or within, ISM PMID:9023104
- tS(GCU)1: acts upstream of or within, ISM PMID:9023104
- tR(UCU)3: acts upstream of or within, ISM PMID:9023104
- tS(AGA)2: acts upstream of or within, ISM PMID:9023104
- tQ(UUG)1: acts upstream of or within, ISM PMID:9023104
- tM(CAU)2: acts upstream of or within, ISM PMID:9023104
- tI(UAU)1: acts upstream of or within, ISM PMID:9023104
- tR(CCU)1: acts upstream of or within, ISM PMID:9023104
- tR(CCG)1: acts upstream of or within, ISM PMID:9023104
- tM(CAU)3: acts upstream of or within, ISM PMID:9023104
- tK(CUU)3: acts upstream of or within, ISM PMID:9023104
- tY(GUA)1: acts upstream of or within, ISM PMID:9023104
- tV(AAC)1: acts upstream of or within, ISM PMID:9023104
- tI(AAU)1: acts upstream of or within, ISM PMID:9023104
- tP(UGG)3: acts upstream of or within, ISM PMID:9023104
- tM(CAU)4: acts upstream of or within, ISM PMID:9023104
- tK(UUU)1: acts upstream of or within, ISM PMID:9023104
- tT(UGU)2: acts upstream of or within, ISM PMID:9023104
- tE(CUC)1: acts upstream of or within, ISM PMID:9023104
- tW(CCA)1: acts upstream of or within, ISM PMID:9023104
- tF(GAA)3: acts upstream of or within, ISM PMID:9023104
- tD(GUC)2: acts upstream of or within, ISM PMID:9023104
- tT(UGU)1: acts upstream of or within, ISM PMID:9023104
- tT(CGU)1: acts upstream of or within, ISM PMID:9023104
- tS(UGA)2: acts upstream of or within, ISM PMID:9023104
- tL(CAA)3: acts upstream of or within, ISM PMID:9023104
- tL(CAA)2: acts upstream of or within, ISM PMID:9023104
- tN(GUU)3: acts upstream of or within, ISM PMID:9023104
- tL(AAG)1: acts upstream of or within, ISM PMID:9023104
- tR(UCU)2: acts upstream of or within, ISM PMID:9023104
- tD(GUC)5: acts upstream of or within, ISM PMID:9023104
- tA(UGC)2: acts upstream of or within, ISM PMID:9023104
- tA(AGC)2: acts upstream of or within, ISM PMID:9023104
- tQ(UUG)2: acts upstream of or within, ISM PMID:9023104
- tE(UUC)2: acts upstream of or within, ISM PMID:9023104
- tY(GUA)3: acts upstream of or within, ISM PMID:9023104
- tC(GCA)1: acts upstream of or within, ISM PMID:9023104
- tD(GUC)3: acts upstream of or within, ISM PMID:9023104
- tQ(CUG)1: acts upstream of or within, ISM PMID:9023104
- tG(GCC)4: acts upstream of or within, ISM PMID:9023104
- tS(UGA)1: acts upstream of or within, ISM PMID:9023104
- tG(GCC)3: acts upstream of or within, ISM PMID:9023104
- tV(CAC)1: acts upstream of or within, ISM PMID:9023104
- tT(AGU)2: acts upstream of or within, ISM PMID:9023104
- tV(AAC)4: acts upstream of or within, ISM PMID:9023104
- tA(AGC)1: acts upstream of or within, ISM PMID:9023104
- tT(AGU)4: acts upstream of or within, ISM PMID:9023104
- tK(UUU)3: acts upstream of or within, ISM PMID:9023104
- tK(CUU)1: acts upstream of or within, ISM PMID:9023104
- tI(AAU)4: acts upstream of or within, ISM PMID:9023104
- tE(UUC)3: acts upstream of or within, ISM PMID:9023104
- tT(AGU)1: acts upstream of or within, ISM PMID:9023104
- tH(GUG)1: acts upstream of or within, ISM PMID:9023104
- tA(AGC)3: acts upstream of or within, ISM PMID:9023104
- tI(AAU)2: acts upstream of or within, ISM PMID:9023104
- tQ(UUG)3: acts upstream of or within, ISM PMID:9023104
- tV(AAC)3: acts upstream of or within, ISM PMID:9023104
- tR(ACG)2: acts upstream of or within, ISM PMID:9023104
- tF(GAA)1: acts upstream of or within, ISM PMID:9023104
- tH(GUG)2: acts upstream of or within, ISM PMID:9023104
- tK(UUU)2: acts upstream of or within, ISM PMID:9023104
- tV(UAC)1: acts upstream of or within, ISM PMID:9023104
- tS(CAG)1: acts upstream of or within, ISM PMID:9023104
- tG(UCC)2: acts upstream of or within, ISM PMID:9023104
- tT(AGU)3: acts upstream of or within, ISM PMID:9023104
- tA(UGC)1: acts upstream of or within, ISM PMID:9023104
- tV(AAC)2: acts upstream of or within, ISM PMID:9023104
- tG(GCC)1: acts upstream of or within, ISM PMID:9023104
- tP(AGG)1: acts upstream of or within, ISM PMID:9023104
- tK(CUU)2: acts upstream of or within, ISM PMID:9023104
- tG(UCC)1: acts upstream of or within, ISM PMID:9023104
- tI(AAU)3: acts upstream of or within, ISM PMID:9023104
- tP(UGG)1: acts upstream of or within, ISM PMID:9023104
- tL(UAA)1: acts upstream of or within, ISM PMID:9023104
- tR(UCU)1: acts upstream of or within, ISM PMID:9023104

Genes annotated directly: acts upstream of or within, IEA (6):
- CAM1 (translation elongation factor EF1B gamma)
- CAM1-1 (Cam1-1p)
- RPP2A (ribosomal protein P2 alpha)
- RPP2B (ribosomal protein P2)
- TEF1 (translation elongation factor EF-1 alpha)
- TEF2 (translation elongation factor EF-1 alpha)

GO term: cytoplasmic translational elongation
The successive addition of amino acid residues to a nascent polypeptide chain during protein biosynthesis in the cytoplasm.
Identifier: GO:0002182
Parent terms: is a translational elongation; part of cytoplasmic translation
